Organism: Drosophila melanogaster
Source: FlyEnrichr library GO Biological Process GeneRIF
Set type: genes linked to the term through PubMed papers that mention both

Genes (15):
- pav (pavarotti)
- B-H2 (BarH2)
- PlexA (Plexin A)
- Khc (Kinesin heavy chain)
- Rap1 (Rap1 GTPase)
- Rab11 (Rab11)
- eya (eyes absent)
- ed (echinoid)
- Gad1 (Glutamic acid decarboxylase 1)
- B-H1 (BarH1)
- lov (jim lovell)
- ato (atonal)
- numb (numb)
- brat (brain tumor)
- N (Notch)

Gene list: negative regulation of neurogenesis (GO:0050768)
